# SoxS iModulon

Organism: Escherichia coli K-12 MG1655
Source: iModulonDB, dataset precise815
Method: independent component analysis of an RNA expression compendium
Expression variance explained: 0.56%

Member genes:
- nfsB (b0578): NAD(P)H nitroreductase NfsB [Energy production and conversion]
- yaaY (b0024): DUF2575 domain-containing protein YaaY [Function unknown]
- lpxC (b0096): UDP-3-O-acyl-N-acetylglucosamine deacetylase [Cell wall/membrane/envelope biogenesis]
- gcd (b0124): quinoprotein glucose dehydrogenase [Carbohydrate transport and metabolism]
- yadM (b0138): putative fimbrial protein YadM [Cell motility]
- dgt (b0160): dGTP triphosphohydrolase [Nucleotide transport and metabolism]
- degP (b0161): periplasmic serine endoprotease DegP [Post-translational modification, protein turnover,and chaperones]
- glnD (b0167): PII uridylyltransferase/uridylyl removing enzyme [Post-translational modification, protein turnover,and chaperones]
- map (b0168): methionine aminopeptidase [Amino acid transport and metabolism]
- paoC (b0284): aldehyde dehydrogenase: molybdenum cofactor-binding subunit [Nucleotide transport and metabolism]
- paoB (b0285): aldehyde dehydrogenase, FAD-binding subunit [Nucleotide transport and metabolism]
- lacA (b0342): galactoside O-acetyltransferase [Function unknown]
- hemB (b0369): porphobilinogen synthase [Coenzyme transport and metabolism]
- ampH (b0376): peptidoglycan DD-carboxypeptidase/peptidoglycan DD-endopeptidase [Cell wall/membrane/envelope biogenesis]
- yaiA (b0389): protein YaiA [Function unknown]
- decR (b0447): DNA-binding transcriptional activator DecR [Transcription]
- mdlA (b0448): ABC transporter family protein MdlA [Inorganic ion transport and metabolism]
- mdlB (b0449): ABC transporter family protein MdlB [Inorganic ion transport and metabolism]
- acrB (b0462): multidrug efflux pump RND permease AcrB [Defense mechanisms]
- acrA (b0463): multidrug efflux pump membrane fusion lipoprotein AcrA [Cell wall/membrane/envelope biogenesis]
- apt (b0469): adenine phosphoribosyltransferase [Nucleotide transport and metabolism]
- aes (b0476): acetylesterase [Lipid transport and metabolism]
- ybaL (b0478): putative transporter YbaL [Inorganic ion transport and metabolism]
- ybdO (b0603): putative LysR family DNA-binding transcriptional regulator YbdO [Transcription]
- dpiB (b0619): sensory histidine kinase DpiB [Signal transduction mechanisms]
- dpiA (b0620): DNA-binding transcriptional dual regulator DpiA [Transcription]
- lipA (b0628): lipoyl synthase [Coenzyme transport and metabolism]
- fldA (b0684): flavodoxin 1 [Energy production and conversion]
- ybfF (b0686): esterase [Function unknown]
- acrZ (b0762): multidrug efflux pump accessory protein AcrZ [Intracellular trafficking, secretion, and vesicular transport]
- ybhA (b0766): pyridoxal phosphate/fructose-1,6-bisphosphate phosphatase [Function unknown]
- pgl (b0767): 6-phosphogluconolactonase [Nucleotide transport and metabolism]
- ybiJ (b0802): DUF1471 domain-containing protein YbiJ [Function unknown]
- grxA (b0849): reduced glutaredoxin 1 [Post-translational modification, protein turnover,and chaperones]
- ybjC (b0850): DUF1418 domain-containing protein YbjC [Function unknown]
- nfsA (b0851): NADPH-dependent nitroreductase NfsA [Energy production and conversion]
- rimK (b0852): ribosomal protein S6 modification protein [Nucleotide transport and metabolism]
- ybjN (b0853): protein YbjN [Function unknown]
- ltaE (b0870): low-specificity L-threonine aldolase [Amino acid transport and metabolism]
- poxB (b0871): pyruvate oxidase [Energy production and conversion]
- pncB (b0931): nicotinate phosphoribosyltransferase [Nucleotide transport and metabolism]
- pqiA (b0950): intermembrane transport protein PqiA [Function unknown]
- pqiB (b0951): intermembrane transport protein PqiB [Secondary metabolites biosynthesis, transport, and catabolism]
- pqiC (b0952): intermembrane transport lipoprotein PqiC [Function unknown]
- opgC (b1047): protein required for succinyl modification of osmoregulated periplasmic glucans [Lipid transport and metabolism]
- msyB (b1051): acidic protein that suppresses heat sensitivity of a secY mutant [Function unknown]
- mdtG (b1053): efflux pump MdtG [Amino acid transport and metabolism]
- ptsG (b1101): glucose-specific PTS enzyme IIBC component [Carbohydrate transport and metabolism]
- ychA (b1214): transglutaminase-like/TPR repeat-containing protein [Function unknown]
- chaC (b1218): glutathione-specific gamma-glutamylcyclotransferase [Inorganic ion transport and metabolism]
- acnA (b1276): aconitate hydratase 1 [Energy production and conversion]
- ribA (b1277): GTP cyclohydrolase 2 [Nucleotide transport and metabolism]
- ompN (b1377): outer membrane porin N [Cell wall/membrane/envelope biogenesis]
- ydbK (b1378): putative pyruvate-flavodoxin oxidoreductase [Energy production and conversion]
- ydcL (b1431): DUF3313 domain-containing lipoprotein YdcL [Cell wall/membrane/envelope biogenesis]
- yncD (b1451): putative TonB-dependent outer membrane receptor [Inorganic ion transport and metabolism]
- pptA (b1461): putative 4-oxalocrotonate tautomerase (4-OT) [Function unknown]
- nhoA (b1463): arylamine N-acetyltransferase [Secondary metabolites biosynthesis, transport, and catabolism]
- eamA (b1533): cysteine/O-acetylserine exporter EamA [Amino acid transport and metabolism]
- ydeE (b1534): dipeptide exporter [Amino acid transport and metabolism]
- fumC (b1611): fumarase C [Energy production and conversion]
- yobH (b4536): protein YobH [Function unknown]
- yebV (b1836): protein YebV [Function unknown]
- edd (b1851): phosphogluconate dehydratase [Amino acid transport and metabolism]
- zwf (b1852): NADP(+)-dependent glucose-6-phosphate dehydrogenase [Nucleotide transport and metabolism]
- nfo (b2159): endonuclease IV [Replication, recombination and repair]
- yeiI (b2160): putative sugar kinase YeiI [Carbohydrate transport and metabolism]
- yeiR (b2173): zinc-binding GTPase YeiR [Function unknown]
- lpxT (b2174): Kdo2-lipid A phosphotransferase [Lipid transport and metabolism]
- inaA (b2237): putative lipopolysaccharide kinase InaA [Signal transduction mechanisms]
- yfcD (b2299): putative Nudix hydrolase [Lipid transport and metabolism]
- ypeC (b2390): DUF2502 domain-containing protein YpeC [Function unknown]
- ypeB (b4546): PF12843 family protein YpeB [Function unknown]
- ligA (b2411): DNA ligase [Replication, recombination and repair]
- cysZ (b2413): sulfate:H(+) symporter [Amino acid transport and metabolism]
- yfgG (b2504): protein YfgG [Function unknown]
- mltF (b2558): membrane-bound lytic murein transglycosylase F [Cell wall/membrane/envelope biogenesis]
- ypjF (b2646): CP4-57 prophage; toxin of the YpjF-YfjZ toxin-antitoxin system [Function unknown]
- ygaY (b2681): putative transporter YgaY, N-terminal fragment [Amino acid transport and metabolism]
- idi (b2889): isopentenyl-diphosphate Delta-isomerase [Lipid transport and metabolism]
- fldB (b2895): flavodoxin 2 [Energy production and conversion]
- ygfZ (b2898): folate-binding protein [Function unknown]
- mutY (b2961): adenine DNA glycosylase [Replication, recombination and repair]
- yggX (b2962): putative Fe(2(+))-trafficking protein [Energy production and conversion]
- mltC (b2963): membrane-bound lytic murein transglycosylase C [Cell wall/membrane/envelope biogenesis]
- nupG (b2964): nucleoside:H(+) symporter NupG [Carbohydrate transport and metabolism]
- yqgA (b2966): DUF554 domain-containing protein YqgA [Function unknown]
- tolC (b3035): outer membrane channel TolC [Cell wall/membrane/envelope biogenesis]
- ygiA (b3036): putative protein YgiA
- rsmI (b3146): 16S rRNA 2'-O-ribose C1402 methyltransferase [Translation, ribosomal structure and biogenesis]
- yhbW (b3160): putative luciferase-like monooxygenase [Energy production and conversion]
- kdsC (b3198): 3-deoxy-D-manno-octulosonate 8-phosphate phosphatase KdsC [Nucleotide transport and metabolism]
- lptC (b3199): lipopolysaccharide transport system protein LptC [Intracellular trafficking, secretion, and vesicular transport]
- lptA (b3200): lipopolysaccharide transport system protein LptA [Function unknown]
- lptB (b3201): lipopolysaccharide transport system ATP binding protein [Inorganic ion transport and metabolism]
- yrbL (b3207): protein kinase-like domain-containing protein YrbL [Transcription]
- yhcN (b3238): DUF1471 domain-containing stress-induced protein YhcN [Function unknown]
- treF (b3519): cytoplasmic trehalase [Carbohydrate transport and metabolism]
- yhjB (b3520): putative DNA-binding transcriptional regulator YhjB [Transcription]
- eptB (b3546): Kdo2-lipid A phosphoethanolamine 7''-transferase [Function unknown]
- nepI (b3662): purine ribonucleoside exporter [Amino acid transport and metabolism]
- frvR (b3897): putative transcriptional regulator FrvR [Carbohydrate transport and metabolism]
- frvX (b3898): peptidase M42 family protein [Carbohydrate transport and metabolism]
- sodA (b3908): superoxide dismutase (Mn) [Inorganic ion transport and metabolism]
- kdgT (b3909): 2-dehydro-3-deoxy-D-gluconate:H(+) symporter [Intracellular trafficking, secretion, and vesicular transport]
- fpr (b3924): flavodoxin/ferredoxin-NADP(+) reductase [Energy production and conversion]
- oxyR (b3961): DNA-binding transcriptional dual regulator OxyR [Transcription]
- soxS (b4062): DNA-binding transcriptional dual regulator SoxS [Transcription]
- yjjI (b4380): DUF3029 domain-containing protein YjjI [Nucleotide transport and metabolism]
- rob (b4396): DNA-binding transcriptional dual regulator Rob [Transcription]

Regulator: SoxS
Category: Redox Stress
Overlap with the known regulon: precision 21%, recall 79%
